siRNA-mediated silent mating type cassette region heterochromatin formation
Schizosaccharomyces pombe, Gene Ontology annotations

The formation of heterochromatin into a heterochromatin domain by a process mediated by a small interfering siRNA at the silent mating-type loci.

Identifier: GO:0140185
Synonyms: siRNA mediated silent mating type cassette region heterochromatin formation; siRNA-mediated silent-mating type cassette region heterochromatin formation
Parent terms: is a silent mating-type cassette heterochromatin formation; is a siRNA-mediated heterochromatin formation
Aspect: biological process
Evidence codes: EXP inferred from experiment

Genes annotated directly (3):
- swi6 (heterochromatin (HP1) family chromodomain protein Swi6): involved in, EXP PMID:39747188
- php3 (CCAAT-binding factor complex subunit Php3): involved in, EXP PMID:39747188
- php5 (CCAAT-binding factor complex histone fold subunit Php5): involved in, EXP PMID:39747188
